Organism: Homo sapiens
Source: Harmonizome dataset Pathway Commons Protein-Protein Interactions
Set type: interacting protein
Association: protein-protein associations from low-throughput or high-throughput protein-protein interaction data
Measurement: association by data aggregation

Genes (8):
- AP4M1 (adaptor related protein complex 4 subunit mu 1)
- APP (amyloid beta precursor protein)
- CAMK2A (calcium/calmodulin dependent protein kinase II alpha)
- CAMK2B (calcium/calmodulin dependent protein kinase II beta)
- CAMK2D (calcium/calmodulin dependent protein kinase II delta)
- CAMK2G (calcium/calmodulin dependent protein kinase II gamma)
- MAX (MYC associated transcriptional regulator X)
- MYC (MYC proto-oncogene, bHLH transcription factor)

Gene set: CACNG3
calcium channel, voltage-dependent, gamma subunit 3. The protein encoded by this gene is a type I transmembrane AMPA receptor regulatory protein (TARP). TARPs regulate both trafficking and channel gating of the AMPA receptors. This gene is part of a functionally diverse eight-member protein subfamily of the PMP-22/EMP/MP20 family. This gene is a susceptibility locus for childhood absence epilepsy. [provided by RefSeq, Dec 2010] (NCBI Entrez Gene Database, 10368)
Link: http://www.ncbi.nlm.nih.gov/gene/10368
